Organism: Mus musculus
Source: DoRothEA, low-confidence levels D and E
Confidence scale: A (highest, curated) to E (lowest, predicted from motifs or co-expression)

Confidence E, negative mode of regulation (377):
Exosc5, Odf2, F2rl1, Or9q2, Zbtb14, Tnk2, Kcnf1, Dtx4, Steap4, Mtg2, Entrep1, Prkrip1, Gal3st3, Mettl16, Clic6, Cd36, Naf1, Eml2, Ensa, Defb18, Ccdc178, Lsm14a, Or2a5, Git1, Txndc9,
Epcip, Ppfia4, Eif5a2, Mall, Spata17, Pym1, Maged2, Ifrd1, Nup58, Hipk1, Slc71a2, Gnpda1, Slc26a4, Srarp, Skil, Zfp13, Vps13b, Rabgef1, Or6b2, Pfkp, Gpr19, Emc3, Pde6a, Fbxo6, Epas1,
Ceacam16, Scrn3, Atp8b4, H2-Eb2, Mettl21a, Phf8, Ano3, Bnc1, Fstl4, Phf10, Wdr74, Hydin, Echdc1, Fryl, Plrg1, Rassf8, Pcdhga9, Nmb, Prg4, Syt10, Srsf1, Pcare, Nudcd3, Ccr2, Slc36a4,
Clip4, Prmt9, Elapor2, Ccnl1, Lax1, Rpl11, Stard6, Sox15, Fam98a, Mro, Mepe, Pik3cd, Tiparp, Rabgap1l, Dmd, Chrm2, Copz1, Tmem67, Pus3, Atp13a4, 1700010I14Rik, Mark3, Fbxo43, Bhlhe41, Elovl6,
Eif3i, Prr16, Habp2, Klhdc2, Ppp2r5b, Pde1a, Lrp4, Lipn, Alpk2, Uba1, Zfp410, Qpct, Abca4, Slain1, Apob, Hrob, Csmd1, Gc, Eif1, Sgpp2, Rab13, Hinfp, Abcb7, Emc9, Camsap3,
Dnah8, Nsd2, Fam72a, Pex16, Or1n1, Ccer1, Retreg2, Zdhhc22, Sec14l3, Slc25a24, Ptprs, Dctn1, Lef1, Tnpo2, Tm9sf2, Ifnlr1, Net1, Dennd1a, Sema5b, Gphr, Lin7a, Dhrs9, Tmem205, Slc12a6, Bche,
Sp110, Snx19, Vps35l, Ccnb1ip1, Lgi3, Ackr3, Polr2h, Adar, Camk4, Esrp2, Atp12a, Rgma, Kiz, Fcrl2, Fchsd2, Tubb5, Hpf1, Tas2r108, Kcnmb3, Tppp2, Tmprss11e, Isl1, Kera, Gabpa, Strip1,
Tespa1, Rgmb, Tyrp1, Sema6a, Tjp2, Baalc, H2-T13, Ky, Srgap2, Mesd, Sdad1, Hdac7, Sec13, Kcnmb2, Bdh1, Lrrc36, Dync1i2, Zfp11, Vgll4, Zc3h8, Rgr, Cenpq, Atp2b1, Xrn1, Ca6,
Myzap, Ubtd2, Tmem143, Tdrd5, Clvs1, Gpr171, Lyg1, Jade3, Klf7, Or6b2b, Tspan8, Mgst2, Cpq, Otud4, Clrn3, Cbx7, Usp54, Pls3, Sorl1, Ddx25, Poldip3, Cadm2, Abcc9, H2-Q5, Arhgap39,
Pkhd1, Larp7, Hps1, Coro2b, Zfp61, Nrep, Ralgapa1, Elmo1, Mllt3, Fndc5, Epb41l1, Iapp, Gprin3, Lmnb1, H1f4, Pcgf3, Tlk2, Zfp608, Usp8, Ipo7, Rdh12, Mtcl1, Or1n1b, Aftph, Lmbr1,
Cidec, Bckdha, Rrad, Anp32e, Eri3, Dennd2d, Ttll1, Srcin1, Or8b8, Furin, Tnfrsf21, Or13g1, Fhad1, Mlc1, Lins1, Actr3, Hycc1, Atmin, Ppm1n, Pin4, Acsf2, Inava, Hip1r, Cand1, Tenm2,
Acvr1c, Ccdc88a, Zmym4, Abcg1, Or6b3, Mprip, Arhgap9, Pex5l, Tmod2, Iqck, Hbq1b, Cables1, Lima1, Zic4, Lhcgr, Mtus1, Mug1, Ralgds, AW209491, Rnf212b, Cyrib, Mug2, Otx1, Lrriq1, Aox1,
Pkd2l1, Napb, Cc2d1a, Sox13, Tceal8, Zfp128, Ankrd13b, Mb, Kcnt2, Slc12a1, Chaf1b, Zfp687, Gpbp1, Eif4g2, Commd1b, Gabra1, D430041D05Rik, Map4k5, Crx, Tbc1d21, Mecr, Gramd1c, Tas2r135, Tmem231, Slc35a1,
Akap13, Parp6, Ecm2, Piwil2, Serpinb10, Ambra1, Commd1, Zbtb20, Ferd3l, Rpusd2, Pdik1l, Sybu, BC005537, Myo16, Dicer1, Tnrc6a, Eny2, Tuba8, Tcn2, Ahcy, Pard3, Fbxl5, Tbc1d5, Ppp2r3a, Zfp638,
Galnt6, Lrrc40, Cpne2, Sec22a, Gapvd1, Rmnd5b, Snx31, Slc25a43, Naaladl2, Pcdh15, 5031439G07Rik, Nav2, Kat14, Oga, Ntrk1, Gabrr3, Or4d11, Crem, Scnn1g, Cabp4, Majin, Kprp, Appl1, Hbq1a, Mapkbp1,
Rlbp1, Cdk14

Transcription factor: Dmbx1 (diencephalon/mesencephalon homeobox 1)
